UFSP1
Homo sapiens, Harmonizome dataset Pathway Commons Protein-Protein Interactions

UFM1-specific peptidase 1 (non-functional). This gene encodes a protein that is similar to other Ufm1-specific proteases. Studies in mouse determined that Ufsp1 releases Ufm1 (ubiquitin-fold modifier 1) from its bound conjugated complexes which also makes it into an active form. Because the human UFSP1 protein is shorter on the N-terminus and lacks a conserved Cys active site, it is predicted to be non-functional.[provided by RefSeq, Nov 2009] (NCBI Entrez Gene Database, 402682)

Link: http://www.ncbi.nlm.nih.gov/gene/402682
Set type: interacting protein
Association: protein-protein associations from low-throughput or high-throughput protein-protein interaction data
Measurement: association by data aggregation

Genes (1):
- NRF1 (nuclear respiratory factor 1)
